regulation of neuron apoptotic process
Mus musculus, Gene Ontology annotations

Any process that modulates the occurrence or rate of cell death by apoptotic process in neurons.

Identifier: GO:0043523
Synonyms: regulation of apoptosis of neuronal cells; regulation of apoptosis of neurons; regulation of neuron programmed cell death; regulation of neuronal cell programmed cell death; regulation of programmed cell death of neuronal cells; regulation of programmed cell death, neurons
Parent terms: is a regulation of apoptotic process
Regulates: regulates neuron apoptotic process
Child terms with annotated genes: negative regulation of neuron apoptotic process (228); positive regulation of neuron apoptotic process (109); regulation of hippocampal neuron apoptotic process (8); regulation of oxidative stress-induced neuron intrinsic apoptotic signaling pathway (23); regulation of endoplasmic reticulum stress-induced neuron intrinsic apoptotic signaling pathway (4); regulation of motor neuron apoptotic process (10)
Aspect: biological process
Further genes annotated only to more specific terms: 305
Evidence codes: IBA biological aspect of ancestor; IDA direct assay; IEA electronic annotation; IGI genetic interaction; IMP mutant phenotype; ISO sequence orthology; ISS sequence or structural similarity

Genes annotated directly (27):
- Akt1s1 (AKT1 substrate 1): involved in, IDA PMID:14973226
- Bax (BCL2-associated X protein): acts upstream of or within, IMP PMID:19029045 | involved in, IEA
- Bdnf (brain derived neurotrophic factor): acts upstream of or within, IDA PMID:16516892
- Dkk1 (dickkopf WNT signaling pathway inhibitor 1): involved in, ISO; IEA
- Egln1 (egl-9 family hypoxia-inducible factor 1): involved in, IBA
- Egln2 (egl-9 family hypoxia-inducible factor 2): involved in, ISS; IBA; IEA; ISO
- Egln3 (egl-9 family hypoxia-inducible factor 3): involved in, IMP PMID:18332118; IBA
- Egr1 (early growth response 1): involved in, ISO; IEA
- Faim2 (Fas apoptotic inhibitory molecule 2): involved in, IMP PMID:17635665; IMP PMID:21957071; IEA; ISO
- Gata3 (GATA binding protein 3): acts upstream of or within, IMP PMID:20702712
- Grid2 (glutamate receptor, ionotropic, delta 2): acts upstream of or within, IGI with Bax (regulates neuron apoptotic process) PMID:10884318; IMP (regulates neuron apoptotic process) PMID:10884318
- Grin1 (glutamate receptor, ionotropic, NMDA1 (zeta 1)): acts upstream of or within, IGI with Grik2 (regulates neuron apoptotic process) PMID:10479699; IMP (regulates neuron apoptotic process) PMID:16906136
- Htt (huntingtin): involved in, IMP (occurs in striatum) PMID:21768291
- Kcnip3 (Kv channel interacting protein 3, calsenilin): acts upstream of or within, IDA PMID:17189291
- Kif14 (kinesin family member 14): involved in, IMP PMID:24931760
- Mef2c (myocyte enhancer factor 2C): involved in, IMP PMID:22496871
- Nae1 (NEDD8 activating enzyme E1 subunit 1): involved in, IEA; ISO
- Nsmf (NMDA receptor synaptonuclear signaling and neuronal migration factor): involved in, ISS; ISO
- Ntf3 (neurotrophin 3): acts upstream of or within, IDA PMID:16516892
- Park7 (Parkinson disease (autosomal recessive, early onset) 7): involved in, ISS; IEA; ISO
- Pcsk9 (proprotein convertase subtilisin/kexin type 9): involved in, IMP PMID:22481440; IEA
- Pink1 (PTEN induced putative kinase 1): involved in, IMP PMID:22511790
- Sigmar1 (sigma non-opioid intracellular receptor 1): involved in, ISS; IBA; IEA; ISO
- Trim2 (tripartite motif-containing 2): involved in, IMP PMID:18687884; ISO; IEA
- Trp53 (transformation related protein 53): acts upstream of or within, IGI with Trp73 PMID:15483136
- Trp73 (transformation related protein 73): acts upstream of or within, IGI with Trp53 PMID:15483136
- Ubb (ubiquitin B): acts upstream of or within, ISO PMID:17571083

Genes annotated directly: involved in, ISO (5):
G6pd2, Igf1, Npm1, G6pdx, Ptpn5

Genes annotated directly: involved in, IEA (4):
Bace1 Bcl2 Casp3 Map2k7
